# Blood

Organism: Homo sapiens
Source: miEAA, TransmiR Tissues precursor

microRNAs (1702):
hsa-let-7a-1, hsa-let-7a-2, hsa-let-7a-3, hsa-let-7b, hsa-let-7c, hsa-let-7d, hsa-let-7e, hsa-let-7f-1, hsa-let-7f-2, hsa-let-7g, hsa-let-7i, hsa-mir-1-1, hsa-mir-1-2, hsa-mir-100, hsa-mir-101-1, hsa-mir-101-2, hsa-mir-10392, hsa-mir-10393, hsa-mir-10394, hsa-mir-10395, hsa-mir-10396a, hsa-mir-10397, hsa-mir-10398, hsa-mir-10399, hsa-mir-103a-1,
hsa-mir-103a-2, hsa-mir-103b-1, hsa-mir-103b-2, hsa-mir-10400, hsa-mir-105-1, hsa-mir-105-2, hsa-mir-10522, hsa-mir-10523, hsa-mir-10525, hsa-mir-10526, hsa-mir-10527, hsa-mir-106a, hsa-mir-106b, hsa-mir-107, hsa-mir-10a, hsa-mir-11181, hsa-mir-11399, hsa-mir-11401, hsa-mir-1178, hsa-mir-1179, hsa-mir-1180, hsa-mir-1181, hsa-mir-1182, hsa-mir-1183, hsa-mir-1184-1,
hsa-mir-1184-2, hsa-mir-1184-3, hsa-mir-1185-1, hsa-mir-1185-2, hsa-mir-1193, hsa-mir-1197, hsa-mir-1199, hsa-mir-1200, hsa-mir-1202, hsa-mir-1203, hsa-mir-1204, hsa-mir-1205, hsa-mir-1206, hsa-mir-1207, hsa-mir-1208, hsa-mir-12114, hsa-mir-12115, hsa-mir-12116, hsa-mir-12117, hsa-mir-12118, hsa-mir-12119, hsa-mir-12120, hsa-mir-12121, hsa-mir-12122, hsa-mir-12123,
hsa-mir-12124, hsa-mir-12125, hsa-mir-12126, hsa-mir-12127, hsa-mir-12128, hsa-mir-12129, hsa-mir-12130, hsa-mir-12131, hsa-mir-12132, hsa-mir-12133, hsa-mir-12135, hsa-mir-12136, hsa-mir-1224, hsa-mir-1225, hsa-mir-1226, hsa-mir-1227, hsa-mir-1228, hsa-mir-1229, hsa-mir-122b, hsa-mir-1231, hsa-mir-1233-1, hsa-mir-1233-2, hsa-mir-1234, hsa-mir-1236, hsa-mir-1237,
hsa-mir-1238, hsa-mir-124-1, hsa-mir-124-2, hsa-mir-124-3, hsa-mir-1243, hsa-mir-1244-1, hsa-mir-1244-2, hsa-mir-1244-3, hsa-mir-1244-4, hsa-mir-1245a, hsa-mir-1245b, hsa-mir-1247, hsa-mir-1248, hsa-mir-1249, hsa-mir-1250, hsa-mir-1251, hsa-mir-1252, hsa-mir-1253, hsa-mir-1255a, hsa-mir-1255b-1, hsa-mir-1255b-2, hsa-mir-1256, hsa-mir-1258, hsa-mir-125a, hsa-mir-125b-1,
hsa-mir-125b-2, hsa-mir-126, hsa-mir-1260a, hsa-mir-1260b, hsa-mir-1262, hsa-mir-1263, hsa-mir-1264, hsa-mir-1265, hsa-mir-1266, hsa-mir-1267, hsa-mir-1268b, hsa-mir-1270, hsa-mir-1271, hsa-mir-1272, hsa-mir-1273c, hsa-mir-1273h, hsa-mir-1276, hsa-mir-1277, hsa-mir-1278, hsa-mir-1279, hsa-mir-128-1, hsa-mir-128-2, hsa-mir-1281, hsa-mir-1282, hsa-mir-1284,
hsa-mir-1285-1, hsa-mir-1285-2, hsa-mir-1286, hsa-mir-1287, hsa-mir-1288, hsa-mir-1289-1, hsa-mir-1289-2, hsa-mir-129-1, hsa-mir-129-2, hsa-mir-1290, hsa-mir-1291, hsa-mir-1292, hsa-mir-1293, hsa-mir-1294, hsa-mir-1295b, hsa-mir-1296, hsa-mir-1297, hsa-mir-1298, hsa-mir-1301, hsa-mir-1302-1, hsa-mir-1302-10, hsa-mir-1302-11, hsa-mir-1302-2, hsa-mir-1302-3, hsa-mir-1302-4,
hsa-mir-1302-5, hsa-mir-1302-6, hsa-mir-1302-7, hsa-mir-1302-8, hsa-mir-1302-9, hsa-mir-1303, hsa-mir-1304, hsa-mir-1305, hsa-mir-1306, hsa-mir-1307, hsa-mir-130a, hsa-mir-130b, hsa-mir-132, hsa-mir-1322, hsa-mir-1324, hsa-mir-133a-1, hsa-mir-133a-2, hsa-mir-133b, hsa-mir-134, hsa-mir-1343, hsa-mir-135a-1, hsa-mir-135a-2, hsa-mir-135b, hsa-mir-137, hsa-mir-138-1,
hsa-mir-138-2, hsa-mir-139, hsa-mir-140, hsa-mir-141, hsa-mir-142, hsa-mir-143, hsa-mir-144, hsa-mir-145, hsa-mir-1468, hsa-mir-1469, hsa-mir-146a, hsa-mir-146b, hsa-mir-1470, hsa-mir-1471, hsa-mir-147b, hsa-mir-148a, hsa-mir-148b, hsa-mir-149, hsa-mir-150, hsa-mir-151a, hsa-mir-152, hsa-mir-153-1, hsa-mir-153-2, hsa-mir-1537, hsa-mir-1538,
hsa-mir-1539, hsa-mir-154, hsa-mir-155, hsa-mir-1587, hsa-mir-15a, hsa-mir-15b, hsa-mir-16-1, hsa-mir-16-2, hsa-mir-17, hsa-mir-181a-1, hsa-mir-181a-2, hsa-mir-181b-1, hsa-mir-181b-2, hsa-mir-181c, hsa-mir-181d, hsa-mir-182, hsa-mir-1825, hsa-mir-1827, hsa-mir-183, hsa-mir-184, hsa-mir-1843, hsa-mir-185, hsa-mir-186, hsa-mir-187, hsa-mir-188,
hsa-mir-18a, hsa-mir-18b, hsa-mir-1908, hsa-mir-1909, hsa-mir-190a, hsa-mir-191, hsa-mir-1910, hsa-mir-1911, hsa-mir-1912, hsa-mir-1913, hsa-mir-1914, hsa-mir-1915, hsa-mir-192, hsa-mir-193a, hsa-mir-193b, hsa-mir-194-1, hsa-mir-194-2, hsa-mir-195, hsa-mir-196a-1, hsa-mir-196a-2, hsa-mir-196b, hsa-mir-197, hsa-mir-1972-1, hsa-mir-1972-2, hsa-mir-1976,
hsa-mir-198, hsa-mir-199a-1, hsa-mir-199a-2, hsa-mir-199b, hsa-mir-19a, hsa-mir-19b-1, hsa-mir-19b-2, hsa-mir-200a, hsa-mir-200b, hsa-mir-200c, hsa-mir-202, hsa-mir-203a, hsa-mir-203b, hsa-mir-204, hsa-mir-205, hsa-mir-2052, hsa-mir-2054, hsa-mir-208a, hsa-mir-208b, hsa-mir-20a, hsa-mir-20b, hsa-mir-21, hsa-mir-210, hsa-mir-211, hsa-mir-2110,
hsa-mir-2114, hsa-mir-2115, hsa-mir-2116, hsa-mir-212, hsa-mir-214, hsa-mir-215, hsa-mir-216a, hsa-mir-217, hsa-mir-218-1, hsa-mir-218-2, hsa-mir-219a-1, hsa-mir-219a-2, hsa-mir-219b, hsa-mir-22, hsa-mir-221, hsa-mir-222, hsa-mir-223, hsa-mir-224, hsa-mir-2276, hsa-mir-2277, hsa-mir-2278, hsa-mir-2355, hsa-mir-2392, hsa-mir-23a, hsa-mir-23b,
hsa-mir-23c, hsa-mir-24-1, hsa-mir-24-2, hsa-mir-2467, hsa-mir-25, hsa-mir-2681, hsa-mir-2682, hsa-mir-26a-1, hsa-mir-26a-2, hsa-mir-26b, hsa-mir-27a, hsa-mir-27b, hsa-mir-28, hsa-mir-2861, hsa-mir-2909, hsa-mir-296, hsa-mir-298, hsa-mir-299, hsa-mir-29a, hsa-mir-29b-1, hsa-mir-29b-2, hsa-mir-29c, hsa-mir-300, hsa-mir-301a, hsa-mir-301b,
hsa-mir-302a, hsa-mir-302b, hsa-mir-302c, hsa-mir-302d, hsa-mir-302f, hsa-mir-3059, hsa-mir-3064, hsa-mir-3065, hsa-mir-3074, hsa-mir-3085, hsa-mir-30a, hsa-mir-30b, hsa-mir-30c-1, hsa-mir-30c-2, hsa-mir-30d, hsa-mir-30e, hsa-mir-31, hsa-mir-3115, hsa-mir-3116-1, hsa-mir-3116-2, hsa-mir-3117, hsa-mir-3118-2, hsa-mir-3118-3, hsa-mir-3119-2, hsa-mir-3120,
hsa-mir-3121, hsa-mir-3122, hsa-mir-3124, hsa-mir-3125, hsa-mir-3126, hsa-mir-3127, hsa-mir-3128, hsa-mir-3130-1, hsa-mir-3130-2, hsa-mir-3131, hsa-mir-3132, hsa-mir-3133, hsa-mir-3134, hsa-mir-3135a, hsa-mir-3136, hsa-mir-3137, hsa-mir-3138, hsa-mir-3139, hsa-mir-3140, hsa-mir-3141, hsa-mir-3142, hsa-mir-3143, hsa-mir-3144, hsa-mir-3145, hsa-mir-3146,
hsa-mir-3147, hsa-mir-3148, hsa-mir-3150a, hsa-mir-3150b, hsa-mir-3151, hsa-mir-3152, hsa-mir-3153, hsa-mir-3154, hsa-mir-3155a, hsa-mir-3155b, hsa-mir-3156-1, hsa-mir-3156-2, hsa-mir-3156-3, hsa-mir-3157, hsa-mir-3158-1, hsa-mir-3158-2, hsa-mir-3159, hsa-mir-3160-1, hsa-mir-3160-2, hsa-mir-3161, hsa-mir-3162, hsa-mir-3163, hsa-mir-3164, hsa-mir-3165, hsa-mir-3166,
hsa-mir-3167, hsa-mir-3170, hsa-mir-3171, hsa-mir-3173, hsa-mir-3174, hsa-mir-3175, hsa-mir-3176, hsa-mir-3177, hsa-mir-3178, hsa-mir-3179-1, hsa-mir-3179-2, hsa-mir-3179-3, hsa-mir-3179-4, hsa-mir-3180-1, hsa-mir-3180-2, hsa-mir-3180-3, hsa-mir-3180-4, hsa-mir-3180-5, hsa-mir-3181, hsa-mir-3182, hsa-mir-3183, hsa-mir-3184, hsa-mir-3185, hsa-mir-3186, hsa-mir-3187,
hsa-mir-3188, hsa-mir-3189, hsa-mir-3190, hsa-mir-3191, hsa-mir-3192, hsa-mir-3193, hsa-mir-3194, hsa-mir-3195, hsa-mir-3196, hsa-mir-3197, hsa-mir-3198-1, hsa-mir-3198-2, hsa-mir-3199-1, hsa-mir-3199-2, hsa-mir-32, hsa-mir-3200, hsa-mir-3201, hsa-mir-3202-1, hsa-mir-3202-2, hsa-mir-320a, hsa-mir-320b-1, hsa-mir-320b-2, hsa-mir-320c-1, hsa-mir-320e, hsa-mir-323a,
hsa-mir-323b, hsa-mir-324, hsa-mir-325, hsa-mir-326, hsa-mir-328, hsa-mir-329-1, hsa-mir-329-2, hsa-mir-330, hsa-mir-331, hsa-mir-335, hsa-mir-337, hsa-mir-338, hsa-mir-339, hsa-mir-33a, hsa-mir-33b, hsa-mir-340, hsa-mir-342, hsa-mir-345, hsa-mir-346, hsa-mir-34a, hsa-mir-34b, hsa-mir-34c, hsa-mir-3529, hsa-mir-3605, hsa-mir-3609,
hsa-mir-361, hsa-mir-3610, hsa-mir-3611, hsa-mir-3612, hsa-mir-3613, hsa-mir-3614, hsa-mir-3615, hsa-mir-3616, hsa-mir-3618, hsa-mir-3619, hsa-mir-362, hsa-mir-3620, hsa-mir-3621, hsa-mir-3622a, hsa-mir-3622b, hsa-mir-363, hsa-mir-3646, hsa-mir-3648-2, hsa-mir-3649, hsa-mir-3650, hsa-mir-3651, hsa-mir-3652, hsa-mir-3654, hsa-mir-3655, hsa-mir-3657,
hsa-mir-3658, hsa-mir-3659, hsa-mir-365a, hsa-mir-365b, hsa-mir-3660, hsa-mir-3661, hsa-mir-3662, hsa-mir-3663, hsa-mir-3664, hsa-mir-3665, hsa-mir-3666, hsa-mir-3667, hsa-mir-3668, hsa-mir-367, hsa-mir-3670-1, hsa-mir-3670-2, hsa-mir-3670-3, hsa-mir-3671, hsa-mir-3674, hsa-mir-3675, hsa-mir-3677, hsa-mir-3678, hsa-mir-3679, hsa-mir-3680-1, hsa-mir-3680-2,
hsa-mir-3681, hsa-mir-3682, hsa-mir-3684, hsa-mir-3685, hsa-mir-3686, hsa-mir-3688-2, hsa-mir-3689a, hsa-mir-3689b, hsa-mir-3689c, hsa-mir-3689d-1, hsa-mir-3689d-2, hsa-mir-3689e, hsa-mir-3689f, hsa-mir-369, hsa-mir-3690-1, hsa-mir-3690-2, hsa-mir-3691, hsa-mir-3692, hsa-mir-370, hsa-mir-3714, hsa-mir-371a, hsa-mir-371b, hsa-mir-372, hsa-mir-373, hsa-mir-374a,
hsa-mir-374b, hsa-mir-374c, hsa-mir-375, hsa-mir-376a-1, hsa-mir-376a-2, hsa-mir-376b, hsa-mir-376c, hsa-mir-377, hsa-mir-378a, hsa-mir-378b, hsa-mir-378d-1, hsa-mir-378d-2, hsa-mir-378e, hsa-mir-378h, hsa-mir-378i, hsa-mir-378j, hsa-mir-379, hsa-mir-380, hsa-mir-381, hsa-mir-382, hsa-mir-383, hsa-mir-384, hsa-mir-3907, hsa-mir-3908, hsa-mir-3909,
hsa-mir-3910-2, hsa-mir-3912, hsa-mir-3913-1, hsa-mir-3913-2, hsa-mir-3914-2, hsa-mir-3915, hsa-mir-3916, hsa-mir-3917, hsa-mir-3918, hsa-mir-3919, hsa-mir-3920, hsa-mir-3921, hsa-mir-3922, hsa-mir-3924, hsa-mir-3925, hsa-mir-3926-1, hsa-mir-3926-2, hsa-mir-3927, hsa-mir-3928, hsa-mir-3929, hsa-mir-3934, hsa-mir-3935, hsa-mir-3936, hsa-mir-3937, hsa-mir-3938,
hsa-mir-3939, hsa-mir-3940, hsa-mir-3941, hsa-mir-3942, hsa-mir-3943, hsa-mir-3944, hsa-mir-3945, hsa-mir-3960, hsa-mir-3972, hsa-mir-3973, hsa-mir-3975, hsa-mir-3977, hsa-mir-3978, hsa-mir-409, hsa-mir-410, hsa-mir-411, hsa-mir-412, hsa-mir-421, hsa-mir-422a, hsa-mir-423, hsa-mir-424, hsa-mir-425, hsa-mir-4251, hsa-mir-4252, hsa-mir-4253,
hsa-mir-4254, hsa-mir-4255, hsa-mir-4256, hsa-mir-4257, hsa-mir-4258, hsa-mir-4259, hsa-mir-4260, hsa-mir-4261, hsa-mir-4262, hsa-mir-4263, hsa-mir-4265, hsa-mir-4267, hsa-mir-4268, hsa-mir-4269, hsa-mir-4270, hsa-mir-4271, hsa-mir-4273, hsa-mir-4274, hsa-mir-4276, hsa-mir-4277, hsa-mir-4278, hsa-mir-4279, hsa-mir-4280, hsa-mir-4281, hsa-mir-4282,
hsa-mir-4284, hsa-mir-4285, hsa-mir-4287, hsa-mir-4288, hsa-mir-4289, hsa-mir-429, hsa-mir-4290, hsa-mir-4291, hsa-mir-4292, hsa-mir-4293, hsa-mir-4295, hsa-mir-4296, hsa-mir-4297, hsa-mir-4298, hsa-mir-4299, hsa-mir-4300, hsa-mir-4301, hsa-mir-4302, hsa-mir-4304, hsa-mir-4306, hsa-mir-4307, hsa-mir-4308, hsa-mir-4309, hsa-mir-4310, hsa-mir-4312,
hsa-mir-4314, hsa-mir-4315-1, hsa-mir-4315-2, hsa-mir-4316, hsa-mir-4317, hsa-mir-4319, hsa-mir-4320, hsa-mir-4321, hsa-mir-4322, hsa-mir-4323, hsa-mir-4324, hsa-mir-4325, hsa-mir-4326, hsa-mir-4329, hsa-mir-4330, hsa-mir-4418, hsa-mir-4420, hsa-mir-4421, hsa-mir-4422, hsa-mir-4423, hsa-mir-4424, hsa-mir-4425, hsa-mir-4426, hsa-mir-4427, hsa-mir-4428,
hsa-mir-4429, hsa-mir-4430, hsa-mir-4432, hsa-mir-4433a, hsa-mir-4433b, hsa-mir-4434, hsa-mir-4435-1, hsa-mir-4435-2, hsa-mir-4436a, hsa-mir-4436b-1, hsa-mir-4437, hsa-mir-4438, hsa-mir-4439, hsa-mir-4440, hsa-mir-4441, hsa-mir-4442, hsa-mir-4443, hsa-mir-4444-1, hsa-mir-4444-2, hsa-mir-4445, hsa-mir-4446, hsa-mir-4447, hsa-mir-4448, hsa-mir-4449, hsa-mir-4450,
hsa-mir-4451, hsa-mir-4452, hsa-mir-4453, hsa-mir-4455, hsa-mir-4457, hsa-mir-4458, hsa-mir-4460, hsa-mir-4462, hsa-mir-4466, hsa-mir-4467, hsa-mir-4468, hsa-mir-4469, hsa-mir-4470, hsa-mir-4471, hsa-mir-4472-2, hsa-mir-4473, hsa-mir-4474, hsa-mir-4476, hsa-mir-4477a, hsa-mir-4477b, hsa-mir-4478, hsa-mir-4479, hsa-mir-448, hsa-mir-4480, hsa-mir-4481,
hsa-mir-4482, hsa-mir-4483, hsa-mir-4484, hsa-mir-4485, hsa-mir-4486, hsa-mir-4487, hsa-mir-4488, hsa-mir-4489, hsa-mir-4492, hsa-mir-4493, hsa-mir-4495, hsa-mir-4496, hsa-mir-4497, hsa-mir-4498, hsa-mir-4499, hsa-mir-449a, hsa-mir-449b, hsa-mir-449c, hsa-mir-4500, hsa-mir-4501, hsa-mir-4502, hsa-mir-4503, hsa-mir-4504, hsa-mir-4505, hsa-mir-4506,
hsa-mir-4507, hsa-mir-4508, hsa-mir-4509-1, hsa-mir-450a-1, hsa-mir-450a-2, hsa-mir-450b, hsa-mir-4510, hsa-mir-4511, hsa-mir-4512, hsa-mir-4513, hsa-mir-4514, hsa-mir-4515, hsa-mir-4516, hsa-mir-4517, hsa-mir-4518, hsa-mir-4519, hsa-mir-451a, hsa-mir-451b, hsa-mir-452, hsa-mir-4520-1, hsa-mir-4520-2, hsa-mir-4521, hsa-mir-4522, hsa-mir-4523, hsa-mir-4524a,
hsa-mir-4524b, hsa-mir-4525, hsa-mir-4526, hsa-mir-4527, hsa-mir-4528, hsa-mir-4529, hsa-mir-4530, hsa-mir-4531, hsa-mir-4533, hsa-mir-4534, hsa-mir-4535, hsa-mir-4536-1, hsa-mir-4536-2, hsa-mir-4537, hsa-mir-4538, hsa-mir-4539, hsa-mir-454, hsa-mir-4540, hsa-mir-455, hsa-mir-4632, hsa-mir-4633, hsa-mir-4634, hsa-mir-4635, hsa-mir-4636, hsa-mir-4637,
hsa-mir-4638, hsa-mir-4639, hsa-mir-4640, hsa-mir-4641, hsa-mir-4642, hsa-mir-4643, hsa-mir-4644, hsa-mir-4645, hsa-mir-4646, hsa-mir-4647, hsa-mir-4648, hsa-mir-4649, hsa-mir-4650-1, hsa-mir-4651, hsa-mir-4652, hsa-mir-4653, hsa-mir-4654, hsa-mir-4655, hsa-mir-4656, hsa-mir-4657, hsa-mir-4658, hsa-mir-4659a, hsa-mir-4659b, hsa-mir-4660, hsa-mir-4661,
hsa-mir-4662b, hsa-mir-4663, hsa-mir-4664, hsa-mir-4665, hsa-mir-4666a, hsa-mir-4666b, hsa-mir-4667, hsa-mir-4668, hsa-mir-4669, hsa-mir-4670, hsa-mir-4671, hsa-mir-4672, hsa-mir-4673, hsa-mir-4674, hsa-mir-4675, hsa-mir-4676, hsa-mir-4677, hsa-mir-4678, hsa-mir-4679-1, hsa-mir-4679-2, hsa-mir-4680, hsa-mir-4681, hsa-mir-4682, hsa-mir-4683, hsa-mir-4684,
hsa-mir-4685, hsa-mir-4686, hsa-mir-4687, hsa-mir-4688, hsa-mir-4690, hsa-mir-4691, hsa-mir-4692, hsa-mir-4695, hsa-mir-4696, hsa-mir-4697, hsa-mir-4698, hsa-mir-4699, hsa-mir-4700, hsa-mir-4701, hsa-mir-4703, hsa-mir-4705, hsa-mir-4706, hsa-mir-4707, hsa-mir-4708, hsa-mir-4709, hsa-mir-4710, hsa-mir-4711, hsa-mir-4712, hsa-mir-4713, hsa-mir-4714,
hsa-mir-4715, hsa-mir-4716, hsa-mir-4717, hsa-mir-4718, hsa-mir-4720, hsa-mir-4721, hsa-mir-4722, hsa-mir-4723, hsa-mir-4724, hsa-mir-4725, hsa-mir-4726, hsa-mir-4727, hsa-mir-4728, hsa-mir-4729, hsa-mir-4730, hsa-mir-4731, hsa-mir-4732, hsa-mir-4733, hsa-mir-4734, hsa-mir-4735, hsa-mir-4736, hsa-mir-4737, hsa-mir-4738, hsa-mir-4739, hsa-mir-4740,
hsa-mir-4741, hsa-mir-4742, hsa-mir-4743, hsa-mir-4744, hsa-mir-4745, hsa-mir-4746, hsa-mir-4747, hsa-mir-4748, hsa-mir-4749, hsa-mir-4750, hsa-mir-4751, hsa-mir-4752, hsa-mir-4753, hsa-mir-4754, hsa-mir-4755, hsa-mir-4756, hsa-mir-4757, hsa-mir-4758, hsa-mir-4759, hsa-mir-4760, hsa-mir-4761, hsa-mir-4762, hsa-mir-4763, hsa-mir-4764, hsa-mir-4765,
hsa-mir-4766, hsa-mir-4767, hsa-mir-4768, hsa-mir-4769, hsa-mir-4770, hsa-mir-4771-1, hsa-mir-4771-2, hsa-mir-4772, hsa-mir-4773-1, hsa-mir-4773-2, hsa-mir-4774, hsa-mir-4775, hsa-mir-4776-2, hsa-mir-4777, hsa-mir-4779, hsa-mir-4780, hsa-mir-4781, hsa-mir-4782, hsa-mir-4783, hsa-mir-4784, hsa-mir-4785, hsa-mir-4786, hsa-mir-4787, hsa-mir-4789, hsa-mir-4791,
hsa-mir-4793, hsa-mir-4794, hsa-mir-4795, hsa-mir-4796, hsa-mir-4797, hsa-mir-4798, hsa-mir-4799, hsa-mir-4800, hsa-mir-4801, hsa-mir-4802, hsa-mir-4803, hsa-mir-4804, hsa-mir-483, hsa-mir-484, hsa-mir-485, hsa-mir-486-1, hsa-mir-486-2, hsa-mir-487a, hsa-mir-487b, hsa-mir-488, hsa-mir-489, hsa-mir-491, hsa-mir-492, hsa-mir-494, hsa-mir-496,
hsa-mir-497, hsa-mir-4999, hsa-mir-499a, hsa-mir-5000, hsa-mir-5001, hsa-mir-5002, hsa-mir-5003, hsa-mir-5004, hsa-mir-5006, hsa-mir-5008, hsa-mir-5009, hsa-mir-500a, hsa-mir-500b, hsa-mir-501, hsa-mir-5010, hsa-mir-5011, hsa-mir-502, hsa-mir-503, hsa-mir-504, hsa-mir-5047, hsa-mir-505, hsa-mir-508, hsa-mir-5087, hsa-mir-5088, hsa-mir-5089,
hsa-mir-509-1, hsa-mir-509-2, hsa-mir-509-3, hsa-mir-5090, hsa-mir-5091, hsa-mir-5092, hsa-mir-5093, hsa-mir-5094, hsa-mir-5100, hsa-mir-511, hsa-mir-513b, hsa-mir-514a-1, hsa-mir-514a-2, hsa-mir-5186, hsa-mir-5187, hsa-mir-5188, hsa-mir-5189, hsa-mir-518f, hsa-mir-5190, hsa-mir-5191, hsa-mir-5192, hsa-mir-5193, hsa-mir-5194, hsa-mir-5195, hsa-mir-5196,
hsa-mir-520b, hsa-mir-521-1, hsa-mir-522, hsa-mir-523, hsa-mir-525, hsa-mir-532, hsa-mir-539, hsa-mir-541, hsa-mir-542, hsa-mir-544a, hsa-mir-544b, hsa-mir-545, hsa-mir-548a-1, hsa-mir-548a-2, hsa-mir-548a-3, hsa-mir-548aa-2, hsa-mir-548ac, hsa-mir-548ae-2, hsa-mir-548ag-2, hsa-mir-548ah, hsa-mir-548ak, hsa-mir-548al, hsa-mir-548am, hsa-mir-548an, hsa-mir-548ao,
hsa-mir-548ap, hsa-mir-548aq, hsa-mir-548ar, hsa-mir-548as, hsa-mir-548at, hsa-mir-548au, hsa-mir-548av, hsa-mir-548aw, hsa-mir-548ax, hsa-mir-548ay, hsa-mir-548b, hsa-mir-548ba, hsa-mir-548bb, hsa-mir-548bc, hsa-mir-548c, hsa-mir-548d-1, hsa-mir-548d-2, hsa-mir-548e, hsa-mir-548f-1, hsa-mir-548f-2, hsa-mir-548f-3, hsa-mir-548f-5, hsa-mir-548g, hsa-mir-548h-1, hsa-mir-548h-2,
hsa-mir-548h-3, hsa-mir-548h-5, hsa-mir-548j, hsa-mir-548k, hsa-mir-548l, hsa-mir-548n, hsa-mir-548o, hsa-mir-548o-2, hsa-mir-548p, hsa-mir-548q, hsa-mir-548s, hsa-mir-548t, hsa-mir-548u, hsa-mir-548v, hsa-mir-548w, hsa-mir-548x, hsa-mir-548x-2, hsa-mir-548y, hsa-mir-548z, hsa-mir-549a, hsa-mir-550a-1, hsa-mir-550a-2, hsa-mir-550a-3, hsa-mir-550b-1, hsa-mir-550b-2,
hsa-mir-551a, hsa-mir-551b, hsa-mir-552, hsa-mir-553, hsa-mir-554, hsa-mir-555, hsa-mir-556, hsa-mir-557, hsa-mir-5571, hsa-mir-5572, hsa-mir-5579, hsa-mir-558, hsa-mir-5580, hsa-mir-5581, hsa-mir-5582, hsa-mir-5583-1, hsa-mir-5583-2, hsa-mir-5584, hsa-mir-5585, hsa-mir-5586, hsa-mir-5587, hsa-mir-5588, hsa-mir-559, hsa-mir-5590, hsa-mir-5591,
hsa-mir-561, hsa-mir-562, hsa-mir-564, hsa-mir-567, hsa-mir-568, hsa-mir-5680, hsa-mir-5681a, hsa-mir-5681b, hsa-mir-5682, hsa-mir-5683, hsa-mir-5684, hsa-mir-5685, hsa-mir-5687, hsa-mir-5688, hsa-mir-5689, hsa-mir-569, hsa-mir-5690, hsa-mir-5691, hsa-mir-5692a-1, hsa-mir-5692a-2, hsa-mir-5692b, hsa-mir-5692c-1, hsa-mir-5692c-2, hsa-mir-5694, hsa-mir-5695,
hsa-mir-5696, hsa-mir-5697, hsa-mir-5698, hsa-mir-570, hsa-mir-5700, hsa-mir-5701-1, hsa-mir-5702, hsa-mir-5703, hsa-mir-5704, hsa-mir-5705, hsa-mir-5706, hsa-mir-5707, hsa-mir-5708, hsa-mir-571, hsa-mir-572, hsa-mir-573, hsa-mir-574, hsa-mir-575, hsa-mir-576, hsa-mir-577, hsa-mir-578, hsa-mir-5787, hsa-mir-579, hsa-mir-580, hsa-mir-581,
hsa-mir-582, hsa-mir-583, hsa-mir-584, hsa-mir-585, hsa-mir-586, hsa-mir-587, hsa-mir-588, hsa-mir-589, hsa-mir-590, hsa-mir-591, hsa-mir-592, hsa-mir-593, hsa-mir-595, hsa-mir-596, hsa-mir-597, hsa-mir-598, hsa-mir-599, hsa-mir-600, hsa-mir-601, hsa-mir-602, hsa-mir-603, hsa-mir-604, hsa-mir-605, hsa-mir-606, hsa-mir-6068,
hsa-mir-6069, hsa-mir-607, hsa-mir-6070, hsa-mir-6071, hsa-mir-6073, hsa-mir-6074, hsa-mir-6075, hsa-mir-6076, hsa-mir-6077, hsa-mir-6078, hsa-mir-6079, hsa-mir-608, hsa-mir-6080, hsa-mir-6081, hsa-mir-6082, hsa-mir-6083, hsa-mir-6084, hsa-mir-6086, hsa-mir-6088, hsa-mir-6089-1, hsa-mir-6089-2, hsa-mir-609, hsa-mir-6090, hsa-mir-610, hsa-mir-611,
hsa-mir-612, hsa-mir-6124, hsa-mir-6125, hsa-mir-6126, hsa-mir-6127, hsa-mir-6129, hsa-mir-613, hsa-mir-6131, hsa-mir-6132, hsa-mir-6133, hsa-mir-614, hsa-mir-615, hsa-mir-616, hsa-mir-6165, hsa-mir-617, hsa-mir-618, hsa-mir-619, hsa-mir-620, hsa-mir-621, hsa-mir-623, hsa-mir-624, hsa-mir-625, hsa-mir-626, hsa-mir-627, hsa-mir-628,
hsa-mir-629, hsa-mir-630, hsa-mir-632, hsa-mir-633, hsa-mir-634, hsa-mir-635, hsa-mir-636, hsa-mir-637, hsa-mir-638, hsa-mir-639, hsa-mir-640, hsa-mir-641, hsa-mir-642a, hsa-mir-642b, hsa-mir-643, hsa-mir-644a, hsa-mir-645, hsa-mir-646, hsa-mir-647, hsa-mir-648, hsa-mir-649, hsa-mir-6499, hsa-mir-650, hsa-mir-6500, hsa-mir-6501,
hsa-mir-6502, hsa-mir-6503, hsa-mir-6504, hsa-mir-6505, hsa-mir-6506, hsa-mir-6507, hsa-mir-6508, hsa-mir-6509, hsa-mir-651, hsa-mir-6510, hsa-mir-6511a-1, hsa-mir-6511a-2, hsa-mir-6511a-3, hsa-mir-6511a-4, hsa-mir-6511b-1, hsa-mir-6511b-2, hsa-mir-6512, hsa-mir-6513, hsa-mir-6514, hsa-mir-6515, hsa-mir-6516, hsa-mir-652, hsa-mir-6529, hsa-mir-653, hsa-mir-654,
hsa-mir-655, hsa-mir-656, hsa-mir-657, hsa-mir-658, hsa-mir-659, hsa-mir-660, hsa-mir-661, hsa-mir-663a, hsa-mir-663b, hsa-mir-664a, hsa-mir-664b, hsa-mir-665, hsa-mir-668, hsa-mir-670, hsa-mir-671, hsa-mir-6715a, hsa-mir-6716, hsa-mir-6717, hsa-mir-6718, hsa-mir-6719, hsa-mir-6720, hsa-mir-6721, hsa-mir-6722, hsa-mir-6726, hsa-mir-6727,
hsa-mir-6728, hsa-mir-6729, hsa-mir-6730, hsa-mir-6731, hsa-mir-6732, hsa-mir-6733, hsa-mir-6734, hsa-mir-6735, hsa-mir-6736, hsa-mir-6737, hsa-mir-6738, hsa-mir-6739, hsa-mir-6740, hsa-mir-6741, hsa-mir-6742, hsa-mir-6743, hsa-mir-6744, hsa-mir-6745, hsa-mir-6746, hsa-mir-6747, hsa-mir-6748, hsa-mir-6749, hsa-mir-675, hsa-mir-6750, hsa-mir-6751,
hsa-mir-6752, hsa-mir-6753, hsa-mir-6754, hsa-mir-6755, hsa-mir-6756, hsa-mir-6757, hsa-mir-6758, hsa-mir-6759, hsa-mir-676, hsa-mir-6760, hsa-mir-6761, hsa-mir-6762, hsa-mir-6763, hsa-mir-6764, hsa-mir-6765, hsa-mir-6766, hsa-mir-6767, hsa-mir-6768, hsa-mir-6769a, hsa-mir-6769b, hsa-mir-6770-1, hsa-mir-6770-2, hsa-mir-6770-3, hsa-mir-6771, hsa-mir-6772,
hsa-mir-6773, hsa-mir-6774, hsa-mir-6775, hsa-mir-6776, hsa-mir-6777, hsa-mir-6778, hsa-mir-6779, hsa-mir-6780a, hsa-mir-6780b, hsa-mir-6781, hsa-mir-6782, hsa-mir-6783, hsa-mir-6784, hsa-mir-6785, hsa-mir-6786, hsa-mir-6787, hsa-mir-6788, hsa-mir-6789, hsa-mir-6790, hsa-mir-6791, hsa-mir-6792, hsa-mir-6793, hsa-mir-6794, hsa-mir-6795, hsa-mir-6796,
hsa-mir-6797, hsa-mir-6798, hsa-mir-6799, hsa-mir-6800, hsa-mir-6801, hsa-mir-6802, hsa-mir-6803, hsa-mir-6804, hsa-mir-6805, hsa-mir-6806, hsa-mir-6807, hsa-mir-6808, hsa-mir-6809, hsa-mir-6810, hsa-mir-6811, hsa-mir-6812, hsa-mir-6813, hsa-mir-6814, hsa-mir-6815, hsa-mir-6816, hsa-mir-6817, hsa-mir-6818, hsa-mir-6819, hsa-mir-6820, hsa-mir-6821,
hsa-mir-6822, hsa-mir-6823, hsa-mir-6824, hsa-mir-6825, hsa-mir-6826, hsa-mir-6827, hsa-mir-6828, hsa-mir-6829, hsa-mir-6830, hsa-mir-6831, hsa-mir-6832, hsa-mir-6833, hsa-mir-6834, hsa-mir-6835, hsa-mir-6836, hsa-mir-6837, hsa-mir-6838, hsa-mir-6839, hsa-mir-6840, hsa-mir-6841, hsa-mir-6842, hsa-mir-6843, hsa-mir-6844, hsa-mir-6845, hsa-mir-6846,
hsa-mir-6847, hsa-mir-6848, hsa-mir-6849, hsa-mir-6850, hsa-mir-6851, hsa-mir-6852, hsa-mir-6853, hsa-mir-6854, hsa-mir-6855, hsa-mir-6856, hsa-mir-6857, hsa-mir-6858, hsa-mir-6859-1, hsa-mir-6859-3, hsa-mir-6859-4, hsa-mir-6860, hsa-mir-6861, hsa-mir-6862-1, hsa-mir-6862-2, hsa-mir-6863, hsa-mir-6864, hsa-mir-6865, hsa-mir-6866, hsa-mir-6867, hsa-mir-6868,
hsa-mir-6869, hsa-mir-6870, hsa-mir-6871, hsa-mir-6872, hsa-mir-6873, hsa-mir-6874, hsa-mir-6875, hsa-mir-6876, hsa-mir-6877, hsa-mir-6878, hsa-mir-6879, hsa-mir-6880, hsa-mir-6881, hsa-mir-6882, hsa-mir-6883, hsa-mir-6884, hsa-mir-6885, hsa-mir-6886, hsa-mir-6887, hsa-mir-6888, hsa-mir-6889, hsa-mir-6890, hsa-mir-6891, hsa-mir-6892, hsa-mir-6893,
hsa-mir-6894, hsa-mir-6895, hsa-mir-7-1, hsa-mir-7-2, hsa-mir-7-3, hsa-mir-708, hsa-mir-7106, hsa-mir-7107, hsa-mir-7108, hsa-mir-7109, hsa-mir-711, hsa-mir-7110, hsa-mir-7111, hsa-mir-7112, hsa-mir-7113, hsa-mir-7114, hsa-mir-7150, hsa-mir-7151, hsa-mir-7152, hsa-mir-7153, hsa-mir-7154, hsa-mir-7155, hsa-mir-7156, hsa-mir-7157, hsa-mir-7158,
hsa-mir-7159, hsa-mir-7160, hsa-mir-7161, hsa-mir-7162, hsa-mir-718, hsa-mir-744, hsa-mir-758, hsa-mir-759, hsa-mir-760, hsa-mir-761, hsa-mir-762, hsa-mir-764, hsa-mir-765, hsa-mir-766, hsa-mir-767, hsa-mir-769, hsa-mir-770, hsa-mir-7702, hsa-mir-7703, hsa-mir-7704, hsa-mir-7705, hsa-mir-7706, hsa-mir-7843, hsa-mir-7844, hsa-mir-7845,
hsa-mir-7846, hsa-mir-7847, hsa-mir-7848, hsa-mir-7849, hsa-mir-7850, hsa-mir-7851, hsa-mir-7852, hsa-mir-7853, hsa-mir-7854, hsa-mir-7855, hsa-mir-7856, hsa-mir-7973-2, hsa-mir-7974, hsa-mir-7975, hsa-mir-7976, hsa-mir-7977, hsa-mir-7978, hsa-mir-802, hsa-mir-8052, hsa-mir-8053, hsa-mir-8055, hsa-mir-8057, hsa-mir-8058, hsa-mir-8059, hsa-mir-8061,
hsa-mir-8063, hsa-mir-8064, hsa-mir-8066, hsa-mir-8067, hsa-mir-8069-2, hsa-mir-8070, hsa-mir-8071-1, hsa-mir-8071-2, hsa-mir-8072, hsa-mir-8073, hsa-mir-8074, hsa-mir-8075, hsa-mir-8076, hsa-mir-8077, hsa-mir-8078, hsa-mir-8079, hsa-mir-8080, hsa-mir-8081, hsa-mir-8082, hsa-mir-8083, hsa-mir-8084, hsa-mir-8085, hsa-mir-8086, hsa-mir-8087, hsa-mir-8089,
hsa-mir-8485, hsa-mir-873, hsa-mir-874, hsa-mir-875, hsa-mir-876, hsa-mir-877, hsa-mir-885, hsa-mir-887, hsa-mir-889, hsa-mir-9-1, hsa-mir-9-2, hsa-mir-9-3, hsa-mir-920, hsa-mir-921, hsa-mir-922, hsa-mir-924, hsa-mir-92a-1, hsa-mir-92a-2, hsa-mir-92b, hsa-mir-93, hsa-mir-933, hsa-mir-934, hsa-mir-935, hsa-mir-936, hsa-mir-937,
hsa-mir-938, hsa-mir-939, hsa-mir-940, hsa-mir-941-1, hsa-mir-941-2, hsa-mir-941-3, hsa-mir-941-4, hsa-mir-941-5, hsa-mir-942, hsa-mir-943, hsa-mir-944, hsa-mir-95, hsa-mir-9500, hsa-mir-96, hsa-mir-9718, hsa-mir-98, hsa-mir-9851, hsa-mir-9898, hsa-mir-9899, hsa-mir-9900, hsa-mir-9901, hsa-mir-9902-1, hsa-mir-9902-2, hsa-mir-9983, hsa-mir-9986,
hsa-mir-99a, hsa-mir-99b
